Organism: Danio rerio
Source: Alliance of Genome Resources disease annotations
Evidence codes: IEA electronic annotation

Associated genes (1):
- gnaq (G protein subunit alpha q): implicated via orthology, IEA based on GNAQ (Hsa)

Disease: familial multiple nevi flammei
A capillary disease characterized by dark red to purple, nonelevated, sharply circumscribed patches which blanch on pressure with a glass, do not spontaneously regress, and have normal rates endothelial cell turnover.
Identifier: DOID:0111529
Synonyms: capillary malformations; CMAL; CMC; Congenital Capillary Malformations; congenital capillary malformations, 1; familial multiple port-wine stains
Parent terms: is a capillary disease; is a Port-Wine Stain; is a Vascular Malformations
